Organism: Rattus norvegicus
Source: Gene Ontology annotations
Aspect: molecular function
Evidence codes: IBA biological aspect of ancestor; IEA electronic annotation; ISO sequence orthology; ISS sequence or structural similarity

Genes annotated directly (3):
- Csf1 (colony stimulating factor 1): enables, ISO
- Stap1 (signal transducing adaptor family member 1): enables, ISO
- Il34 (interleukin 34): enables, IEA; IBA; ISO; ISS PMID:18467591

GO term: macrophage colony-stimulating factor receptor binding
Binding to a macrophage colony-stimulating factor receptor.
Identifier: GO:0005157
Synonyms: M-CSF receptor binding; macrophage colony stimulating factor receptor binding
Parent terms: is a cytokine receptor binding
